GSK484
Homo sapiens, Probes & Drugs

Targets (5):
- PDE4D (phosphodiesterase 4D): biochemical pActivity 7.3
- PDE4B (phosphodiesterase 4B): biochemical pActivity 7.3
- PDE4A (phosphodiesterase 4A): biochemical pActivity 7.3
- PADI4 (peptidyl arginine deiminase 4): inhibitor; biochemical pActivity 6.95
- PDE4C (phosphodiesterase 4C): biochemical pActivity 7.3
